Organism: Homo sapiens
Source: MSigDB 2026.2.Hs, Human Phenotype Ontology

Members (5):
STXBP1, PTBP1, RNU4-2, MAB21L1, LMX1B

Gene set: HP_TENTED_PHILTRUM
Tented philtrum. Prominence of a triangular soft tissue area of the philtrum with the apex to the columella. [PMID:19152422]
Exact source: HP:0011825
